microRNA set: GO0001553 luteinization
Species: Mus musculus
Database: miEAA, miRWalk GO mature

microRNAs (10):
mmu-miR-181a-5p mmu-miR-31-5p mmu-miR-466h-5p mmu-miR-223-3p mmu-miR-219a-5p mmu-miR-362-5p mmu-miR-7b-5p mmu-miR-184-3p mmu-miR-30e-5p mmu-miR-340-5p
